# KDR (kinase insert domain receptor)

Organism: Homo sapiens
Source: KEA3, mentha library
Content: binding partners from mentha

Interacting proteins (65):
- AAR2 (AAR2 splicing factor)
- ACP1 (acid phosphatase 1)
- AIMP2 (aminoacyl tRNA synthetase complex interacting multifunctional protein 2)
- ANXA5 (annexin A5)
- APP (amyloid beta precursor protein)
- BTRC (beta-transducin repeat containing E3 ubiquitin protein ligase)
- CAV1 (caveolin 1)
- CBL (Cbl proto-oncogene)
- CDH5 (cadherin 5)
- COL18A1 (collagen type XVIII alpha 1 chain)
- CRK (CRK proto-oncogene, adaptor protein)
- CSNK1D (casein kinase 1 delta)
- CUL1 (cullin 1)
- DUSP19 (dual specificity phosphatase 19)
- EEA1 (early endosome antigen 1)
- EPN1 (epsin 1)
- FBXO25 (F-box protein 25)
- FBXW11 (F-box and WD repeat domain containing 11)
- FLT1 (fms related receptor tyrosine kinase 1)
- FLT4 (fms related receptor tyrosine kinase 4)
- FYN (FYN proto-oncogene, Src family tyrosine kinase)
- GATC (glutamyl-tRNA amidotransferase subunit C)
- GRB10 (growth factor receptor bound protein 10)
- GRB2 (growth factor receptor bound protein 2)
- HSPG2 (heparan sulfate proteoglycan 2)
- ILKAP (ILK associated serine/threonine phosphatase)
- IQGAP1 (IQ motif containing GTPase activating protein 1)
- ITGB3 (integrin subunit beta 3)
- KDR (kinase insert domain receptor)
- LGALS1 (galectin 1)
- MAPK1 (mitogen-activated protein kinase 1)
- MET (MET proto-oncogene, receptor tyrosine kinase)
- MYO1C (myosin IC)
- NAXD (NAD(P)HX dehydratase)
- NCK1 (NCK adaptor protein 1)
- NCOA4 (nuclear receptor coactivator 4)
- NPM1 (nucleophosmin 1)
- NRP1 (neuropilin 1)
- PALLD (palladin, cytoskeletal associated protein)
- PKM (pyruvate kinase M1/2)
- PLCG1 (phospholipase C gamma 1)
- PLXNA1 (plexin A1)
- PPM1A (protein phosphatase, Mg2+/Mn2+ dependent 1A)
- PPM1B (protein phosphatase, Mg2+/Mn2+ dependent 1B)
- PTPN11 (protein tyrosine phosphatase non-receptor type 11)
- PTPN12 (protein tyrosine phosphatase non-receptor type 12)
- PTPN6 (protein tyrosine phosphatase non-receptor type 6)
- PTPRJ (protein tyrosine phosphatase receptor type J)
- PTPRR (protein tyrosine phosphatase receptor type R)
- RAB5A (RAB5A, member RAS oncogene family)
- RALGDS (ral guanine nucleotide dissociation stimulator)
- RASA1 (RAS p21 protein activator 1)
- SH2D2A (SH2 domain containing 2A)
- SHB (SH2 domain containing adaptor protein B)
- SHC1 (SHC adaptor protein 1)
- SHC2 (SHC adaptor protein 2)
- SRC (SRC proto-oncogene, non-receptor tyrosine kinase)
- STYX (serine/threonine/tyrosine interacting protein)
- TUT7 (terminal uridylyl transferase 7)
- TXNIP (thioredoxin interacting protein)
- VEGFA (vascular endothelial growth factor A)
- VEGFC (vascular endothelial growth factor C)
- VEGFD (vascular endothelial growth factor D)
- YWHAG (tyrosine 3-monooxygenase/tryptophan 5-monooxygenase activation protein gamma)
- ZSCAN21 (zinc finger and SCAN domain containing 21)
